# Ichthyosis, Cyclic, with Epidermolytic Hyperkeratosis

Organism: Homo sapiens
Source: DisGeNET, all sources
Class: Disease or Syndrome

Score 0.3 or more (2):
- KRT10 (keratin 10)
- KRT1 (keratin 1)

Score 0.1 to 0.3 (1):
- KRT10-AS1 (KRT10 antisense RNA 1)

Score below 0.1, mostly text-mined (3):
HSPB1 HSPB2 HSPB3

UMLS: C1843463
